Organism: Gallus gallus
Source: Gene Ontology annotations
Aspect: biological process
Evidence codes: IBA biological aspect of ancestor; IDA direct assay; IEA electronic annotation; IMP mutant phenotype; ISS sequence or structural similarity; NAS non-traceable author statement

Genes annotated directly (13):
- ATP5B (ATP synthase, H+ transporting, mitochondrial F1 complex, beta polypeptide): involved in, IMP PMID:17510399; IEA
- C1GALT1 (core 1 synthase, glycoprotein-N-acetylgalactosamine 3-beta-galactosyltransferase 1): involved in, ISS; IEA
- EPGN (epithelial mitogen): involved in, ISS; IEA
- EPHB2 (EPH receptor B2): involved in, IEA; ISS
- IL8L2 (interleukin 8 like 2): involved in, IMP (occurs in chorioallantoic membrane) PMID:9878121
- ITGAV (integrin subunit alpha V): involved in, NAS PMID:12372811; IBA; IEA
- MED1 (mediator complex subunit 1): involved in, ISS; IEA
- MYH9 (myosin, heavy chain 9, non-muscle): involved in, IEA; ISS PMID:1912569
- NRXN1 (neurexin 1): involved in, IDA PMID:19926856; IEA
- NRXN3 (neurexin 3): involved in, IDA PMID:19926856; IEA
- RNASE6 (ribonuclease A family member k6): involved in, ISS
- RSFR (leukocyte ribonuclease A-2): involved in, IDA PMID:16803891
- THY1 (Thy-1 cell surface antigen): involved in, IEA; ISS

Genes annotated directly: involved in, IEA (36):
- PRKX (protein kinase cAMP-dependent catalytic subunit PRKX)
- NPPC (natriuretic peptide C)
- MINAR2 (membrane integral NOTCH2 associated receptor 2)
- NRP1 (neuropilin 1)
- EDN2 (endothelin 2)
- EPHB1 (EPH receptor B1)
- LEPR (leptin receptor)
- CCN3 (cellular communication network factor 3)
- FBN1 (fibrillin 1)
- GJA5 (gap junction protein alpha 5)
- NRCAM (neuronal cell adhesion molecule)
- JAM3 (junctional adhesion molecule 3)
- HOXA3 (homeobox A3)
- PLXND1 (plexin D1)
- SIRT1 (sirtuin 1)
- EPHB3 (EPH receptor B3)
- BMPR1A (bone morphogenetic protein receptor type 1A)
- ADGRG1 (adhesion G protein-coupled receptor G1)
- GNAI2 (G protein subunit alpha i2)
- ITGB1 (integrin subunit beta 1)
- HOXB3 (homeobox B3)
- TGFBI (transforming growth factor beta induced)
- HEY1 (hes related family bHLH transcription factor with YRPW motif 1)
- PANK2 (pantothenate kinase 2)
- EGF (epidermal growth factor)
- NRP2 (neuropilin 2)
- SLC31A1 (solute carrier family 31 member 1)
- YWHAZ (tyrosine 3-monooxygenase/tryptophan 5-monooxygenase activation protein zeta)
- ACKR3 (atypical chemokine receptor 3)
- BLOC1S6 (biogenesis of lysosomal organelles complex 1 subunit 6)
- HOXB13 (homeobox B13)
- EIF2AK3 (eukaryotic translation initiation factor 2 alpha kinase 3)
- LOC107051159 (leucine-rich repeat extensin-like protein 3)
- NOX1 (NADPH oxidase 1)
- MMRN2 (multimerin 2)
- SAT1 (spermidine/spermine N1-acetyltransferase 1)

Genes annotated directly: involved in, IBA (20):
FGFR2, AGGF1, ACVRL1, A0A1D5PL70, VEGFRKDRL, PKNOX1, ITGA2B, SOX17, S1PR1, COL18A1, MEIS1, AMOT, EMID1, TMEM201, PDGFRB, AMOTL1, AMOTL2, KDR, A0A8V0ZI40, APOLD1

Genes annotated directly: involved in, IBA; IEA (7):
ANGPT2 CD93 GPR15 IGFBP7 PTPRB SCG2 TEK

Further genes annotated to more specific terms (48):
ADGRA2, APOA1BP, ATVR1, BMP4, CD34, CDH5, CLEC14A, COL4A1, DLL1, DLL4, E2F7, E2F8, EGR3, EHD4, ETS2, FLT1, FLT4, GATA2, GDF2, GPLD1, GREM1, HPSE, ITGB1BP1, JMJD6, LOXL2,
MICALL1, NOTCH2, NPR2, NR4A1, OTU, PACSIN2, PARVA, PGF, PRCP, PTK2, PTK2B, RECK, RNF213, ROBO1, RSPO3, SEMA3E, SFRP2, SLIT2, SRF, TCF21, THBS1, VEGFA, VEGFC

GO term: angiogenesis
Blood vessel formation when new vessels emerge from the proliferation of pre-existing blood vessels.
Identifier: GO:0001525
Synonyms: blood vessel formation from pre-existing blood vessels
Parent terms: is a anatomical structure formation involved in morphogenesis; part of blood vessel morphogenesis
Child terms with annotated genes: branching involved in blood vessel morphogenesis (7); sprouting angiogenesis (37); angiogenesis involved in wound healing (8); angiogenesis involved in coronary vascular morphogenesis (1); glomerular capillary formation (4)
